# carbon-carbon lyase activity

Organism: Candida parapsilosis CDC317
Source: Gene Ontology annotations
Aspect: molecular function
Evidence codes: IEA electronic annotation

Catalysis of the cleavage of C-C bonds by other means than by hydrolysis or oxidation, or conversely adding a group to a double bond.

Genes annotated directly (3):
- CPAR2_503870 (uncharacterized protein): enables, IEA
- GAD1 (glutamate decarboxylase): enables, IEA
- CPAR2_806890 (sphinganine-1-phosphate aldolase): enables, IEA

Further genes annotated to more specific terms (7):
- CPAR2_405780 (alpha-keto acid decarboxylase family protein)
- FBA1 (fructose-bisphosphate aldolase)
- HIS7 (imidazoleglycerol-phosphate synthase)
- MVD (diphosphomevalonate decarboxylase)
- PCK1 (phosphoenolpyruvate carboxykinase)
- PDC11 (indolepyruvate decarboxylase 1)
- TRP3 (bifunctional anthranilate synthase/indole-3-glycerol-phosphate synthase)

Identifier: GO:0016830
Parent terms: is a lyase activity
Child terms with annotated genes: carboxy-lyase activity (4); aldehyde-lyase activity (2); oxo-acid-lyase activity (1)
